Organism: Aspergillus nidulans FGSC A4
Source: Gene Ontology annotations
Aspect: biological process
Evidence codes: IEA electronic annotation

Genes annotated directly (1):
- capA (adenylate cyclase-binding protein): involved in, IEA

GO term: positive regulation of actin filament depolymerization
Any process that activates or increases the frequency, rate or extent of actin depolymerization.
Identifier: GO:0030836
Synonyms: actin filament destabilization; positive regulation of actin depolymerization; up regulation of actin filament depolymerization; up-regulation of actin filament depolymerization; upregulation of actin filament depolymerization
Parent terms: is a regulation of actin filament depolymerization; is a positive regulation of cytoskeleton organization; is a positive regulation of protein depolymerization; is a positive regulation of supramolecular fiber organization
Regulates: positively regulates actin filament depolymerization
